GO term: positive regulation of Notch signaling pathway
Species: Caenorhabditis elegans
Database: Gene Ontology annotations
Description: Any process that activates or increases the frequency, rate or extent of the Notch signaling pathway.
Identifier: GO:0045747
Synonyms: positive regulation of N signaling pathway; positive regulation of N signalling pathway; positive regulation of Notch signalling pathway; up regulation of Notch signaling pathway; up-regulation of Notch signaling pathway; upregulation of Notch signaling pathway
Parent terms: is a regulation of Notch signaling pathway; is a positive regulation of signal transduction
Regulates: positively regulates Notch signaling pathway
Aspect: biological process
Evidence codes: IBA biological aspect of ancestor; IGI genetic interaction; IMP mutant phenotype

Genes annotated directly (9):
- osm-11 (Notch ligand osm-11): involved in, IGI with lin-12 PMID:18700817; IBA
- bre-4 (Beta-1,4-N-acetylgalactosaminyltransferase bre-4): involved in, IGI with lin-12 PMID:16157663
- sel-7 (Putative transcription factor sel-7): involved in, IGI with lin-12 PMID:15020414; IGI with sel-12 PMID:15020414
- hecd-1 (E3 ubiquitin-protein ligase;E3 ubiquitin-protein ligase hecd-1): involved in, IMP (happens during cell fate specification; occurs in somatic gonad) PMID:25552605
- bre-5 (Beta-1,3-galactosyltransferase bre-5;Hexosyltransferase): involved in, IGI with lin-12 PMID:16157663
- ego-2 (BRO1 domain-containing protein): involved in, IGI with glp-1 PMID:17603118
- sel-12 (Presenilin sel-12): involved in, IGI with lin-12 PMID:9716525
- tsp-21 (Tetraspanin-21): involved in, IMP (happens during mesodermal cell fate specification) PMID:25978409
- mdt-29 (Mediator of RNA polymerase II transcription subunit 29): involved in, IGI with lin-12 PMID:15020414

Genes annotated directly: involved in, IBA (9):
- C02F5.13 (TM2 domain-containing protein C02F5.13)
- C41D11.9 (TM2 domain-containing protein C41D11.9)
- dos-1 (Delta and osm-11 homolog protein 1)
- dos-3 (Delta and OSM-11-like)
- gakh-1 (Protein kinase domain-containing protein)
- mrpl-4 (Large ribosomal subunit protein uL4m)
- osm-7 (uncharacterized protein)
- sel-5 (Serine/threonine-protein kinase sel-5)
- Y66D12A.21 (TM2 domain-containing protein Y66D12A.21)
